zona pellucida receptor complex
Mus musculus, Gene Ontology annotations

A multisubunit complex comprising the chaperonin-containing T-complex and several other components involved in mediating sperm-oocyte Interaction.

Identifier: GO:0002199
Parent terms: is a protein-containing complex
Aspect: cellular component
Evidence codes: IBA biological aspect of ancestor; IDA direct assay

Genes annotated directly (11):
- Cct8 (chaperonin containing TCP1 subunit 8): part of, IDA PMID:21880732
- Hspa1b (heat shock protein family A (Hsp70) member 1B): part of, IDA PMID:21880732
- Zpbp (zona pellucida binding protein): part of, IDA PMID:21880732; IBA
- Zpbp2 (zona pellucida binding protein 2): part of, IDA PMID:21880732; IBA
- Cct2 (chaperonin containing TCP1 subunit 2): part of, IDA PMID:21880732
- Cct4 (chaperonin containing TCP1 subunit 4): part of, IDA PMID:21880732
- Hspa1l (heat shock protein 1-like): part of, IDA PMID:21880732
- Cct3 (chaperonin containing TCP1 subunit 3): part of, IDA PMID:21880732
- Tcp1 (t-complex protein 1): part of, IDA PMID:21880732
- Cct6a (chaperonin containing TCP1 subunit 6A): part of, IDA PMID:21880732
- Zp3r (zona pellucida 3 receptor): part of, IDA PMID:21880732
